endoplasmic reticulum organization (GO:0007029)
Rattus norvegicus, miEAA, GO Annotations indirect mature

microRNAs (3):
- rno-miR-29a-3p
- rno-miR-29c-3p
- rno-miR-29b-3p
